bis(5'-adenosyl)-triphosphatase activity
Rattus norvegicus, Gene Ontology annotations

Catalysis of the reaction: P(1),P(3)-bis(5'-adenosyl) triphosphate + H2O = ADP + AMP + 2 H+.

Identifier: GO:0047710
Parent terms: is a pyrophosphatase activity
Aspect: molecular function
Evidence codes: IBA biological aspect of ancestor; IDA direct assay; IEA electronic annotation; ISO sequence orthology; ISS sequence or structural similarity

Genes annotated directly (3):
- Enpp3 (ectonucleotide pyrophosphatase/phosphodiesterase 3): enables, ISS; IEA; ISO
- Enpp4 (ectonucleotide pyrophosphatase/phosphodiesterase 4): enables, IEA; IBA; ISO
- Fhit (fragile histidine triad diadenosine triphosphatase): enables, IDA PMID:16359767; IEA; ISS; IBA; 1 more
